Set: DEVELOPMENTAL DELAY
Species: Homo sapiens
Database: Enrichr library ClinVar 2025
Set type: genes associated with a disease
Resource: https://www.ncbi.nlm.nih.gov/clinvar/

Genes (26):
SATB1, U2AF2, FOXRED1, TCF20, PCDH10, SPTBN1, TRIO, GNAO1, SRCAP, ADGRL1, TAOK1, MORC2, ARFGEF1, SCN3A, FBXW7, JARID2, KAT6A, HERC2, SPTAN1, ASXL1, SCN8A, TBC1D24, DPH1, GRIN2B, TRRAP,
LMBRD2
